Phenotype: decreased organ/body region tumor incidence
Species: Mus musculus
Database: Mouse Genome Informatics, Mammalian Phenotype annotations of single-gene genotypes
Description: less than the expected number of tumors originating in a specific body region or organ in a given population in a given time period
Identifier: MP:0010282
Synonyms: decreased organ/body region tumour incidence; reduced organ/body region tumor incidence; reduced organ/body region tumour incidence
Parent terms: is a decreased tumor incidence; is a abnormal organ/body region tumor incidence
Child terms with annotated genes: decreased gland tumor incidence (1); decreased cardiovascular system tumor incidence (1); decreased hepatobiliary system tumor incidence (6); decreased integument system tumor incidence (1); decreased alimentary system tumor incidence (1); decreased respiratory system tumor incidence (6)

Genes whose perturbation gives this phenotype (1):
- Mtdh (metadherin): Mtdh<tm1.2Dsar>/Mtdh<tm1.2Dsar> PMID:25193383

Further genes annotated to more specific terms (11):
Apc, Cat, Ccng1, Cimap2, Ggta1, Kras, Met, Myd88, Pold4, Tert, Tlr2
